Organism: Mus musculus
Source: miEAA, NPInter mature

microRNAs (6):
mmu-miR-370-3p, mmu-miR-6539, mmu-miR-128-3p, mmu-miR-342-3p, mmu-miR-135a-5p, mmu-miR-135b-5p

microRNA set: NONMMUG014520
